# TAP complex

Organism: Homo sapiens
Source: Enrichr library Jensen COMPARTMENTS
Set type: proteins located in a subcellular compartment
Resource: http://compartments.jensenlab.org/

Genes (64):
ABCB9, ADGRL4, ALOX5AP, APOO, ASPRV1, B2M, BGLAP, BPI, C1R, CALR, CANX, CD4, CD8A, CKAP2, CNTN2, CSF2, CYP27A1, DNAJC22, DYNLT1, ENPEP, EPHB2, FCGRT, FOXP3, GET1, GET3,
HEPH, HLA-A, HLA-B, HLA-C, HLA-E, HLA-G, HYOU1, IFNA1, IFNG, IL10, IL12A, IRF1, IRF2, KCNT1, KLRC2, KLRD1, LILRB1, NBAS, NPAS4, NR0B1, NT5C, NXT1, PBX2, PCDH8, PDIA3,
PKNOX1, PSMB8, PSMB9, RPGRIP1L, SFN, SPAG17, SSR2, SULT1E1, TAAR1, TAP1, TAP2, TAPBP, TAPBPL, ZNF654
